Gene list: wntbetacatenin
Species: Homo sapiens
Database: Harmonizome dataset GeneRIF Biological Term Annotations
Set type: biological term
Association: gene-biological term associations from literature-supported statements describing functions of genes
Measurement: association by literature curation

Genes (226):
ZBED3, OSTM1, HRAS, DIXDC1, SOX1, FZD5, MIR182, MIR301A, MIR145, SOX7, GDF2, MIR29A, SSX2, CSNK1E, JAG1, HBP1, SPIN1, AHR, WNK2, WNT10A, NLK, CDH2, DLC1, BIRC5, STARD7,
COL18A1, TPBG, AKT1, PLAGL2, RSPO1, DVL1P1, LGALS3, RASSF10, RECK, HES5, CRIPTO, PFDN5, APC, PTGS2, NDP, WNT7B, MALAT1, GSK3B, WNT2, WNT5A, SULF1, MEN1, CYP2E1, AR, CTNNBIP1,
BTRC, WLS, CXCR4, WNT7A, WNK1, SRF, NFAT5, JAK2, DSP, MIR17, DKK3, ARF6, FZD7, ASPM, CDH11, HGF, MYC, THY1, MCC, IGFBP4, SOX17, TLR4, TIMP1, MSX2, ARF1,
DAPK3, MIR126, CDC20, COPS5, LECT2, LEF1, HIF1A, LGR4, STK3, NEWENTRY, MED12, GLI1, TAX1BP3, ERBB3, BAMBI, NOTCH1, BSG, SS18, MIR612, MIR21, SMAD3, WNT5B, BCL2L2, KRAS, MSTN,
DKK1, TAB1, TERT, DACT1, H19, DEPDC1B, POU5F1, VDR, GNAS, MIR374A, MMP7, SALL4, FRAT1, PRMT1, TERF2, DVL3, ATP6AP2, FZD1, ZEB1, SOST, GLUL, PTH1R, SOX9, TNFRSF11B, CCAR1,
VCAN, KL, RORA, CDH1, TNKS, MAML1, PPARG, DACT3, AGER, CSNK1D, MTDH, DKK2, SERPINE1, PRKAR1A, EPCAM, LRP6, HNF4A, UBE3A, TGFB1, RHOU, RARG, CCN4, SIRT1, PITX2, E2F4,
MIR122, ARRB1, SSX1, CDKN1A, KDM1A, SLC25A5, SNAI2, PRICKLE1, HOTAIR, CD44, BMP4, WNT1, BRAF, ARMCX1, PIK3CA, SMARCB1, WWOX, NMI, MIR200A, IGF2BP1, TRIM29, MIRLET7F1, LGR5, TCIM, WNT10B,
ZEB2, CEMIP, SATB1, FRZB, TCF7L2, TPD52, CDK5, RSPO2, NF2, WNT3A, DDX3X, CYP1A2, CTNND1, HUWE1, ABCB1, EGFR, WNT4, EZH2, MIR155, JAKMIP1, HIC1, MSN, ITGA6, EDNRA, ILK,
SPRED1, CD24, AXIN2, LRP10, ANLN, CTLA4, CTNNB1, AXIN1, SHH, HMGA1, WIF1, DVL1, BMP2, TP53, CCND1, WNT3, PIN1, DUX4L1, VANGL2, APP, LBH, SMAD4, INVS, LRP5, SCAI,
YAP1
